Structure: embryonic ventral longitudinal glial cell
Species: Drosophila melanogaster
Database: Alliance of Genome Resources curated wild-type expression
Description: Embryonic interface glial cell that has its final (larval) position at the ventral surface of the neuropil (Ito et al., 1995). It migrates from its position in the medial row above the longitudinal connective during stage 16, leaving behind processes to maintain a connection to the dorsal longitudinal glia (Ito et al., 1995). There are usually two of these cells per hemineuromere in the late larva (Beckervordersandforth et al., 2008; Peco et al., 2016). They are siblings to two cells in the dorsal group, one pair of these siblings will become ensheathing glia and the other will become larval astrocytes (Peco et al., 2016).
Identifier: FBbt:00001314
Synonyms: M-LG; medial LG; medial longitudinal glial cell; V-IG; ventral IG; ventral interface glial cell
Parent terms: is a embryonic longitudinal glial cell

Genes expressed here (11):
- hkb (huckebein): (embryonic stage 13, in situ reporter) PMID:18296030; (embryonic stage 12, in situ reporter) PMID:18296030; 5 more
- zfh2 (Zn finger homeodomain 2): (embryonic stage 16, immunohistochemistry) PMID:18296030; (embryonic stage 15, immunohistochemistry) PMID:18296030; 2 more
- Gabat (gamma-aminobutyric acid transaminase): (embryonic stage 16, RNA in situ) PMID:18296030; (embryonic stage 14, RNA in situ) PMID:18296030; 2 more
- Nep4 (Neprilysin 4): (embryonic stage 16, RNA in situ) PMID:18296030; (embryonic stage 15, RNA in situ) PMID:18296030
- eEF1alpha1 (eukaryotic translation elongation factor 1 alpha 1): (embryonic stage 15, in situ reporter) PMID:18296030; (embryonic stage 14, in situ reporter) PMID:18296030; 1 more
- mirr (mirror): (embryonic stage 13, in situ reporter) PMID:18296030; (embryonic stage 15, in situ reporter) PMID:18296030; 2 more
- pros (prospero): (embryonic stage 16, immunohistochemistry) PMID:18296030; (embryonic stage 12, immunohistochemistry) PMID:18296030; 5 more
- ftz (fushi tarazu): (dorsal closure stage, in situ reporter) PMID:18296030; (embryonic stage 16, in situ reporter) PMID:18296030; 11 more
- rau (rau): (embryonic stage 10, RNA in situ) PMID:18296030; (embryonic stage 16, RNA in situ) PMID:18296030; 7 more
- alrm (astrocytic leucine-rich repeat molecule): (embryonic stage 11, RNA in situ) PMID:18296030; (embryonic stage 15, RNA in situ) PMID:18296030; 5 more
- Dr (Drop): (embryonic stage 12, immunohistochemistry) PMID:18296030; (embryonic stage 14, immunohistochemistry) PMID:18296030; 7 more
